proteoglycan biosynthetic process (GO:0030166)
Drosophila melanogaster, FlyEnrichr library GO Biological Process GeneRIF

Set type: genes linked to the term through PubMed papers that mention both

Genes (17):
wg, 192347, Cow, dpp, Dsor1, bnl, RasGAP1, dally, dlp, if, Mp, Mmp2, SPARC, kon, Sulf1, magu, Mmp1
